Organism: Drosophila melanogaster
Source: Gene Ontology annotations
Aspect: biological process
Evidence codes: IDA direct assay; IGI genetic interaction

Genes annotated directly (4):
- aph-1 (anterior pharynx defective 1): involved in, IGI with Nct, pen-2, Psn PMID:20421416
- Nct (Nicastrin): involved in, IGI with aph-1, pen-2, Psn PMID:20421416
- pen-2 (presenilin enhancer): involved in, IGI with aph-1, Nct, Psn PMID:20421416
- Psn (Presenilin): involved in, IDA PMID:15611340; IGI with aph-1, Nct, pen-2 PMID:20421416

GO term: Notch receptor processing, ligand-dependent
The proteolytic cleavages to the Notch protein that occur as a result of ligand binding. Ligand binding at the cell surface exposes an otherwise inaccessible cleavage site in the extracellular portion of Notch, which when cleaved releases a membrane-tethered form of the Notch intracellular domain. Subsequent cleavage within the transmembrane domain then leads to the release of the soluble Notch intracellular domain (NICD).
Identifier: GO:0035333
Parent terms: is a membrane protein intracellular domain proteolysis; part of Notch signaling pathway; part of Notch receptor processing
